Organism: Homo sapiens
Source: Harmonizome dataset GlyGen Glycosylated Proteins
Set type: glycan
Association: protein-ligand (chemical) associations curated from protein association studies
Measurement: association by literature curation

Genes (46):
A1BG, ACE2, ACP3, ADAMDEC1, AGT, AHSG, ANPEP, APOB, APOD, APOH, AZGP1, BTD, C4BPA, CFH, CFI, CLU, CP, CPN2, F13B, F2, F3, FZD6, GLS, GPLD1, HP,
HPX, IGHA1, ITIH4, KNG1, LAMP1, LAMP2, LGALS3BP, MASP1, ORM1, ORM2, PLXNB1, PON1, PTPRM, SELENOP, SERPINA1, SERPINA3, SERPINA4, SERPINA7, SERPING1, TNS2, VTN

Gene set: G27947YN
Link: https://glygen.org/glycan/G27947YN
